GO0007128 meiotic prophase i
Homo sapiens, miEAA, miRWalk GO mature

microRNAs (10):
- hsa-miR-155-5p
- hsa-miR-16-5p
- hsa-miR-943
- hsa-miR-192-5p
- hsa-miR-221-3p
- hsa-miR-17-5p
- hsa-miR-26a-2-3p
- hsa-miR-375-3p
- hsa-miR-215-5p
- hsa-miR-24-3p
